Organism: Xenopus laevis
Source: Gene Ontology annotations
Aspect: molecular function
Evidence codes: IEA electronic annotation

Genes annotated directly (1):
- pgs1.S (phosphatidylglycerophosphate synthase 1 S homeolog): enables, IEA

GO term: CDP-diacylglycerol-glycerol-3-phosphate 3-phosphatidyltransferase activity
Catalysis of the reaction: sn-glycerol 3-phosphate + CDP-diacylglycerol = 3-(3-sn-phosphatidyl)-sn-glycerol 1-phosphate + CMP + H+.
Identifier: GO:0008444
Parent terms: is a CDP-alcohol phosphatidyltransferase activity
